GO term: regulation of double-strand break repair
Species: Gallus gallus
Database: Gene Ontology annotations
Description: Any process that modulates the frequency, rate or extent of double-strand break repair.
Identifier: GO:2000779
Parent terms: is a regulation of DNA repair
Regulates: regulates double-strand break repair
Child terms with annotated genes: regulation of double-strand break repair via homologous recombination (50); negative regulation of double-strand break repair (27); positive regulation of double-strand break repair (41); regulation of double-strand break repair via nonhomologous end joining (13)
Aspect: biological process
Evidence codes: IBA biological aspect of ancestor; IEA electronic annotation

Genes annotated directly (4):
- PPP4R3B (protein phosphatase 4 regulatory subunit 3B): involved in, IBA
- PPP4R2 (protein phosphatase 4 regulatory subunit 2): involved in, IEA
- PPP4R3A (protein phosphatase 4 regulatory subunit 3A): involved in, IBA
- DEK (DEK proto-oncogene): involved in, IEA

Further genes annotated to more specific terms (70):
- A0A8V0XUV6
- A0A8V0YFQ4
- ABL1 (ABL proto-oncogene 1, non-receptor tyrosine kinase)
- ACTL6A (actin like 6A)
- ACTR2 (ARP2 actin related protein 2)
- ATM (ATM serine/threonine kinase)
- BRD8 (bromodomain containing 8)
- C1QBP (complement C1q binding protein)
- CGAS (cyclic GMP-AMP synthase)
- CHEK1 (checkpoint kinase 1)
- CREBBP (CREB binding protein)
- DDX11 (DEAD/H-box helicase 11)
- EP400 (E1A binding protein p400)
- EPC2 (enhancer of polycomb homolog 2)
- ERCC6 (ERCC excision repair 6, chromatin remodeling factor)
- FANCB (Fanconi anemia complementation group B)
- FBXO18 (F-box protein, helicase, 18)
- FIGNL1 (fidgetin like 1)
- FIRRM (FIGNL1 interacting regulator of recombination and mitosis)
- FOXM1 (forkhead box M1)
- HDGFRP2 (hepatoma-derived growth factor-related protein 2)
- HELB (DNA helicase B)
- HELQ (helicase, POLQ-like)
- HSF1 (heat shock transcription factor 1)
- ING3 (inhibitor of growth family member 3)
- KLHL15 (kelch like protein 15)
- KMT5B (lysine methyltransferase 5B)
- MGMT (O-6-methylguanine-DNA methyltransferase)
- MRE11 (MRE11 homolog, double strand break repair nuclease)
- MRGBP (MRG domain binding protein)
- NBN (nibrin)
- NUDT16L1 (nudix hydrolase 16 like 1)
- OTUB1 (OTU deubiquitinase, ubiquitin aldehyde binding 1)
- PARP1 (poly(ADP-ribose) polymerase 1)
- PARP3 (poly(ADP-ribose) polymerase family member 3)
- PARPBP (PARP1 binding protein)
- PIAS4 (protein inhibitor of activated STAT 4)
- PLK1 (polo like kinase 1)
- POLQ (DNA polymerase theta)
- POT1 (protection of telomeres 1)
- PRKDC (protein kinase, DNA-activated, catalytic polypeptide)
- RAD50 (RAD50 double strand break repair protein)
- RAD51 (RAD51 recombinase)
- RAD51AP1 (RAD51 associated protein 1)
- RADX (RPA1 related single stranded DNA binding protein X)
- RIF1 (replication timing regulatory factor 1)
- RNF126 (ring finger protein 126)
- RNF169 (ring finger protein 169)
- RNF8 (ring finger protein 8)
- RPA2 (replication protein A2)
- RTEL1 (regulator of telomere elongation helicase 1)
- SETD2 (SET domain containing 2)
- SHLD2 (shieldin complex subunit 2)
- SHLD3 (shieldin complex subunit 3)
- SIRT1 (sirtuin 1)
- SKP2 (S-phase kinase associated protein 2)
- SLF1 (SMC5-SMC6 complex localization factor 1)
- SLF2 (SMC5-SMC6 complex localization factor 2)
- SMCHD1 (structural maintenance of chromosomes flexible hinge domain containing 1)
- SPIRE1 (spire type actin nucleation factor 1)
- SPIRE2 (spire-type actin nucleation factor 2)
- TERF2IP (TERF2 interacting protein)
- TIMELESS (timeless circadian clock)
- TP53BP1 (tumor protein p53 binding protein 1)
- TWIST1 (twist family bHLH transcription factor 1)
- UBQLN4 (ubiquilin 4)
- VPS72 (vacuolar protein sorting 72 homolog)
- WDR48 (WD repeat domain 48)
- YEATS4 (YEATS domain containing 4)
- ZNF365 (zinc finger protein 365)
